# PMC6813278-Table 5.XLSX-NB NTRK1-data Set NTRK1

Organism: Homo sapiens
Source: Enrichr library Rummagene kinases
Set type: gene sets mined from supplementary tables of open-access papers
Resource: https://rummagene.com/

Genes (475):
ABCA12, ABLIM3, ACHE, ACOX2, ACTR1B, ACVR1B, ADCY1, ADGRB2, ADRB2, AGPAT4, AHCY, AHI1, AK5, AKAP11, AKAP6, AKIRIN2, AKT3, ALDOC, AMIGO2, AMN1, AMPH, ANKFN1, ANKFY1, ANKS1A, ANO6,
APBA1, APBA2, APOLD1, ARF4, ARHGAP21, ARHGAP26, ARHGEF10L, ARHGEF11, ARHGEF9, ARL8A, ARRB1, ASS1, ASTN2, ATAT1, ATP2B4, ATP6V1B2, ATP6V1C1, ATP6V1G2, ATP8A1, ATPAF2, ATXN1, B3GLCT, B3GNT5, BACE1, BAZ2B,
BICD1, BICRAL, BLM, BRAF, BRIP1, C1QTNF2, C2CD4B, CACNB3, CACNG3, CADM1, CADM3, CALCOCO1, CAMK2B, CAMK2G, CAPN5, CASD1, CCBE1, CCDC149, CCDC34, CCDC88A, CCSER2, CDH22, CDIN1, CEP152, CERT1,
CHD5, CHST1, CKS2, CLMP, CLP1, CNIH4, CNOT8, CNST, CNTNAP2, CPEB3, CPEB4, CPLANE1, CPNE2, CPSF3, CRACD, CREG2, CSRNP2, CSRP2, CTHRC1, CTNNBIP1, CTNND2, CYFIP2, CYTH1, DAB1, DCBLD2,
DCUN1D2, DENND5B, DIPK1A, DIXDC1, DLC1, DNAAF11, DNAAF9, DNAJB2, DNAJC6, DOCK4, DPYSL3, DST, DUSP4, EBF1, ECEL1, EEIG2, EIF1AX, EIF1AY, EME1, ENO2, ENTPD4, EPB41L1, EPB41L4A, ERC1, ETFA,
F12, FAH, FAIM2, FAM131B, FAM174B, FAM184A, FAM53A, FAM53C, FAXC, FAXDC2, FBXL17, FBXO30, FBXO31, FEN1, FGFR2, FLNC, FMN2, FRS3, FYN, G2E3, GAB2, GAB4, GABARAPL1, GABARAPL3, GABBR1,
GALNT16, GCGR, GDPD5, GEN1, GJC1, GLA, GLDN, GLS, GNAI1, GNPNAT1, GPD2, GPR153, GPR85, GRK3, GRK5, GSTO1, GTPBP10, H1-2, H2AC4, H2AC8, H2BC13, HEATR6, HECA, HECW2, HESX1,
HID1, HIF1A, HILPDA, HIVEP2, HK2, HMX1, HRK, ICA1L, IGSF9, IL17RB, ING2, ING4, INPP1, INPP5K, INSRR, ITGA8, JUN, KBTBD7, KBTBD8, KCMF1, KCNC4, KCNQ3, KCTD1, KIAA0930, KIDINS220,
KIF1B, KIF3A, KIF3C, KIF5C, KIFAP3, KIFC2, KLC1, KLF15, KSR1, KXD1, LDHA, LGR4, LIFR, LMBR1L, LONRF2, LPCAT4, LRBA, LRR1, LRRC37A, LRRC37A2, LRRC37A3, LRRC37B, LSMEM1, LY6E, LYSET,
LYVE1, LZTS3, MADD, MAP1LC3A, MAP1LC3B, MAP1LC3B2, MAP2K4, MAP3K12, MAP7, MAP7D1, MAPK1, MAPK13, MAPT, MARK1, MBD4, MCCC1, MCF2L, MCRIP2, MDGA1, MGAT4B, MIEF2, MND1, MOAP1, MRPL11, MRPL16,
MRPL33, MRPL4, MRPL52, MRPL58, MRPS12, MRPS22, MSR1, MT1X, MT2A, MTERF1, MTFP1, MTFR1, MTHFS, MTMR9, MTSS1, MTURN, MXD1, MYDGF, MYO5A, NAGK, NANP, NCAM1, NCBP3, NDEL1, NDRG4,
NECAP1, NECTIN1, NKAIN1, NKAP, NPFF, NR2C2AP, NRCAM, NRSN1, NSD2, NSG2, NTS, NUDT5, NUP37, NXPH1, NXT2, ODC1, OSBPL3, OTUD7A, PAFAH1B1, PBX1, PCDH7, PCLAF, PCOLCE2, PDE11A, PDE4DIP,
PDZRN3, PEAR1, PGM2L1, PHF14, PI4KA, PIGA, PINK1, PIRT, PITPNA, PJA2, PLAGL1, PLCD4, PLCL1, PLXNA4, PLXNC1, PMP22, PNMA2, POLR2H, PPEF1, PPP1R21, PPP2R5B, PPP3CB, PRDX4, PRDX6, PRKACB,
PRKCB, PRKCZ, PRUNE2, PSAT1, PSD2, PTPRA, PXK, PXYLP1, PYGB, RAB15, RAB3B, RAB3C, RAB5B, RAB6B, RABEP1, RABGAP1L, RAPGEF5, RAPGEF6, RBFOX1, RBP4, REEP1, REEP5, RET, RETREG1, RGMB,
RGS3, RGS7, RHOBTB3, RIMS1, RNF146, RNF150, RORB, RPL22L1, RUSC1, RYK, S100PBP, SAAL1, SAP30L, SCG2, SCN2A, SCN3A, SCN3B, SEC14L4, SELENOH, SENP7, SEPTIN8, SERINC1, SERP1, SESN3, SGPL1,
SGSM1, SH3GLB1, SHC3, SHQ1, SIVA1, SLC22A4, SLC25A5, SLC29A4, SLC35G1, SLC4A8, SLC8A1, SLCO3A1, SNAP91, SNX27, SOX6, SPART, SPICE1, SPTAN1, SRCIN1, SRGAP3, SRRM3, SSR3, SSR4, STEAP1, STEAP1B,
STK31, STMN4, STPG1, STRIP1, STX12, STXBP5, STXBP5L, SULT4A1, SUV39H2, SYNGR1, SYT1, SYT11, SYT13, SYT2, TBC1D9, THG1L, THRA, TIGD2, TIMM9, TIPIN, TLN2, TMA16, TMEFF2, TMEM101, TMEM151B,
TMEM158, TMEM169, TMEM178B, TMEM216, TMEM255A, TMEM41A, TMX1, TOM1L2, TOMM5, TRIO, TSPAN5, TST, TTC19, TULP4, TWF2, TWIST1, UBA5, UBE2H, ULK2, UNKL, USP35, USP44, VAMP2, VANGL2, VMA22,
VPS26B, VSIG4, VSTM2A, VWDE, WDR47, YIPF6, YWHAH, ZBTB4, ZCCHC17, ZDHHC17, ZFAND3, ZFPM2, ZFYVE27, ZHX2, ZNF107, ZNF208, ZNF251, ZNF365, ZNF385B, ZNF511, ZNF641, ZNF729, ZNF880, ZNF91, ZNF99

Study: PMC6813278
